Organism: Homo sapiens
Source: Harmonizome dataset DisGeNET Gene-Disease Associations
Set type: disease
Association: gene-disease associations curated from genetic association studies
Measurement: genetic association by data aggregation from genome-wide association and other genetic association studies

Genes (64):
GAL, PARP1, CNTNAP1, UBR2, PLG, PAEP, SELP, YWHAZ, COL11A2, BRD4, NR4A2, CALR, VWF, PLA2G1B, BAK1, NLRP1, ADAMTS13, PRDX1, NLRC4, LRP5, ERBB2, ZDHHC5, SELPLG, PADI4, FBRS,
ITIH4, IL1B, MAP2K3, HACD1, VEGFA, SET, GALNS, SREBF2, LGALS1, BMP1, PPIP5K2, ANTXR2, ARAP3, PGPEP1, FBXO8, SORBS1, MAP2K1, STT3A, PLB1, LRP6, ROS1, GAST, LCN2, MAPK1, LNPEP,
BRAF, KIF1C, PRCP, SERPINB6, ACTB, CAP1, ANTXR1, NR5A1, TLR4, IMMT, CASP1, PAGR1, EPHB2, NOD2

Gene list: Anthrax Disease
A primary bacterial infectious disease that results_in infection located_in skin, located_in lung lymph nodes or located_in gastrointestinal tract, has_material_basis_in Bacillus anthracis, transmitted_by contact with infected animals or animal products, transmitted_by airborne spores or transmitted_by ingestion of undercooked meat from infected animals and has_symptom skin ulcer, has_symptom nausea, has_symptom poor appetite, has_symptom bloody diarrhea, has_symptom fever or has_symptom shortness of breath. (Human Disease Ontology, DOID_7427)
Link: https://www.disgenet.org/browser/0/1/0/C0003175
